# palate

Organism: Homo sapiens
Source: Harmonizome dataset TISSUES Text-mining Tissue Protein Expression Evidence Scores
Set type: tissue
Association: protein-tissue associations from automated text-mining of biomedical literature
Measurement: association by text-mining

The roof of the mouth separating the mouth from the nasal cavity. (BRENDA Tissue and Enzyme Source Ontology, BTO_0001779)

Genes (483):
TMEM54, BPIFA1, IRF6, MSX1, EPGN, SMCP, TGFB3, TBX22, CLPTM1L, PTER, NECTIN1, BPI, TP63, BPIFA2, NANS, GNAT3, PAX9, CLPTM1, SHOX, SHH, SHOX2, TBX1, OSR2, FANCL, PHF8,
FGF10, GABRB3, ARHGAP29, MTHFR, KLHL4, B3GLCT, CRISPLD2, LHX8, WNT9B, BMP4, TGFB1, TGFB2, CENPL, SATB2, FGFR1, CHD7, HSPA13, TGFA, LBP, EMC8, FOXE1, FGFR2, OFD1, ANOS1, SALL3,
CLMB, BARX1, FGF8, DDX59, TBX10, MYH3, MSX2, BMP2, ADTRP, TNKS, XKR6, TGFBR2, GLI2, MTHFD1, SGO1, MTR, TTC28, ZC3H13, MED12, TSHZ1, BCL3, SIX3, MEOX2, ENOPH1, NOTCH1,
WNT3, TCTN3, LSG1, SMAD2, BMP7, PRSS23, PTCH1, WNT8A, F13A1, FBN1, PROKR2, HMOX2, WNT9A, NAPG, SEC11A, GAD1, PDGFC, SCAND3, MID1, MNX1, TGFBR1, EFNB1, TP53, CPXCR1, NECTIN4,
KRT26, CBY3, JAG2, BPIFB1, PDE4DIP, TAS1R2, OR2Y1, COL11A2, ANKS6, PIGV, BPIFB4, WNT11, BMPR1A, CHD2, CNTNAP3, HSPB9, HSPA12A, TERT, CDH1, COL11A2P1, SMAD5, BSPRY, SMC1A, SAMD4B, BPIFB3,
IKBKG, VAX2, PERP, FOXF2, FBN2, COL2A1, BHMT2, HS6ST1, COL11A1, PCNA, TNC, SCYL1, NR3C1, C1orf174, FUZ, CST4, PPP1R14C, CALCA, GSE1, VAX1, ANO8, RARB, TFAP2A, IK, AHR,
UNC80, TBX15, WNT5A, TNNI2, H2AC20, H2AC18, H2AC19, ESCO2, LIG3, SLC25A43, DLG3, TMEM26, NECTIN2, ABCA4, DLX5, TPM2, FGF1, DNAJC14, MTRR, SOSTDC1, FAM120C, WNT1, AMER1, NSMF, DCANP1,
TNNT3, HS6ST3, HOXA2, MCM8, EPHB3, ZIC2, MACROD2, SPPL2C, RTP1, CDC37L1, KRT14, DPF3, CD79A, FBXW4, ADAMTSL1, PRDM16, COLEC11, YWHAE, GINS2, APPL1, CLPS, PROK2, RASGEF1B, POMT1, BPIFC,
FGFR3, TAS1R1, C2CD4B, BBOX1, NCOA1, LAMC3, FN1, ATP1A1-AS1, GLRB, CDKN2A, EPHB2, TRIM71, PVR, PRKG2, HSPA12B, PKD1L3, DHCR7, FGF9, RBP2, CLC, LEF1, CHRNG, RARA, MMP3, HSPB3,
YAF2, TAC1, SOX9, RPS25, HRAS, SMAD4, NOVA2, DMKN, FGG, CRABP2, SNAI1, SLC39A7, BNC2, ATP8A2, SMC3, NIPBL, PART1, DLX6, PLCB2, GNRHR, LAX1, REXO1L1P, ADGRA2, RYK, FGF3,
KAT6B, ADAMTSL3, RPS6KB2, THEM4, SYNJ2, ACTA1, SAE1, ANO3, SPRY2, MYH6, SCN3B, SH3PXD2A, KMT2B, CCT3, ALPG, ALPL, ZEB1, ALPP, LHX6, NUDT6, NALCN, INHBA, APLF, NTF4, WWP2,
SIM2, TMEM216, ACP3, STATH, MN1, GOSR2, NBPF1, CAPZA1, FZD2, FGF7, RARG, MMP2, WNT3A, MYL4, ZNF202, ETV5, MKX, SUMO1, KPTN, ATM, RUNX2, HOXC5, MMP13, GAS1, ATE1,
PAX7, VANGL2, PER1, SKI, REEP1, SLC25A5, MYH9, PIK3C2A, ADAMTS20, AFP, PAX3, SMAD3, SLC10A1, C3orf18, DSG1, HOMER3, MIB1, MAFB, ROR2, DLX3, PQBP1, MMD, UFD1, CYP26B1, AXIN2,
PCNT, HAND2, PINX1, HM13, TNN, CFC1, FST, KDM2B, PITX2, RMND5A, ASCC3, CD6, CREB1, PRICKLE1, FREM1, CHRM5, TIMP2, SKP1, TRIM72, PPP2R2A, RUNX1, EGFR, GSK3B, ACSBG1, AVEN,
DOLK, MPP3, AFDN, MB, KISS1R, WNK3, GPC3, FGF2, TACC1, RDH10, SOX4, FKTN, PAK3, NRXN3, PITPNB, USH1G, HMX1, HSPA1L, ALDH7A1, FGF14, SCGB1A1, AGO2, ACAT2, NCK2, PRTN3,
HSPB2, GFAP, RNF25, CLCF1, GRHL3, SLC19A1, SEMA3F, EP300, ANO6, PRKAR2B, A1BG, MYO1B, FOXC2, BMP3, REG4, BDNF, ARID1B, ANXA8, DNM3, ACVR2A, MEOX1, MKI67, BAG4, MIB2, RSPO2,
TFG, NF1, GLI1, ODF1, TOR1A, CST1, MTCH2, ITSN1, FBXO8, CRISPLD1, PRIMA1, ANGPTL1, FRAS1, CRLF1, FMR1, TBX3, NOG, TLE3, PTPRS, POMT2, SLC29A3, FAF1, PAFAH1B1, PDLIM5, IHH,
RECQL4, RGN, ERCC6, SRY, ASCL1, RET, CREBBP, CDS2, MID2, CBS, CELSR1, KRT18, CD4, SEMA3A, STAB2, CHRNA3, FIG4, DKK4, FRK, ITGA2, ENO2, ETV6, LYZ, ODC1, FGF13,
ENAM, RGS19, SALL4, MEIS2, FRZB, PDLIM1, CHRNA5, CD34, SEMA4G, SDHD, GPRC6A, TIAL1, UBA52, MOCS2, FLNA, FZD1, SPEN, DKK1, NODAL, DNAH8, COL9A1, PLTP, ZBTB20, CORT, JCHAIN,
INHBB, BNC1, SPRY1, MRC2, CSNK2B, FLG, G0S2, AFF2
